Organism: Saccharomyces cerevisiae
Source: YeastEnrichr library GO Molecular Function 2018
Set type: genes annotated to a Gene Ontology molecular function

Genes (30):
- SOH1 (mediator complex subunit SOH1)
- FUN19 (Fun19p)
- SIN3 (transcriptional regulator SIN3)
- SRB2 (Srb2p)
- PAH1 (phosphatidate phosphatase PAH1)
- GCN5 (histone acetyltransferase GCN5)
- IMP2'
- NCB2 (negative cofactor 2 transcription regulator complex subunit NCB2)
- MATALPHA1 (transcriptional co-activator mating type protein alpha)
- RQT4 (Rqt4p)
- YOR338W (uncharacterized protein)
- SSN2 (Ssn2p)
- MET4 (Met4p)
- SWI6 (transcriptional regulator SWI6)
- TOA2 (transcription initiation factor IIA subunit gamma)
- ADA2 (chromatin-binding transcription regulator ADA2)
- HMLALPHA1 (transcriptional co-activator mating type protein alpha)
- SUB1 (chromatin-binding transcription coactivator SUB1)
- MBF1 (multiprotein-bridging factor 1)
- IFH1 (Ifh1p)
- BUR6 (negative cofactor 2 transcription regulator complex subunit BUR6)
- SRB8 (Srb8p)
- SRB7 (Srb7p)
- HFI1 (Hfi1p)
- NGG1 (histone acetyltransferase NGG1)
- TAF7 (TATA-binding protein-associated factor TAF7)
- NDD1 (Ndd1p)
- SUS1 (Sus1p)
- RPD3 (histone deacetylase RPD3)
- TAF11 (TATA-binding protein-associated factor TAF11)

Gene set: transcription coactivator activity (GO:0003713)
